GO term: gamete generation
Species: Caenorhabditis elegans
Database: Gene Ontology annotations
Description: The generation and maintenance of gametes in a multicellular organism. A gamete is a haploid reproductive cell.
Identifier: GO:0007276
Parent terms: is a multicellular organismal reproductive process; part of sexual reproduction
Child terms with annotated genes: pole cell development (1); germ cell development (188); female gamete generation (153); primordial germ cell migration (1); germ cell proliferation (14); male gamete generation (74)
Aspect: biological process
Evidence codes: IBA biological aspect of ancestor; IEA electronic annotation; IMP mutant phenotype

Genes annotated directly (13):
- arf-1 (ADP-ribosylation factor 1-like 2): involved in, IMP PMID:15576487
- cdk-11.1 (Cyclin-dependent kinase 11.1): involved in, IMP PMID:29886128
- cgh-1 (ATP-dependent RNA helicase cgh-1): involved in, IMP PMID:11546739
- glh-4 (ATP-dependent RNA helicase glh-4): involved in, IMP PMID:10851135
- iff-1 (Eukaryotic translation initiation factor 5A;Eukaryotic translation initiation factor 5A-1;Translation elongation factor IF5A C-terminal domain-containing protein): involved in, IMP PMID:15003625; IEA
- iff-2 (Eukaryotic translation initiation factor 5A-2): involved in, IMP PMID:15003625; IEA
- ima-3 (Importin subunit alpha-3): involved in, IMP PMID:11311162
- lin-41 (Protein lin-41): involved in, IMP PMID:10882102
- mes-1 (Protein mes-1): involved in, IMP PMID:11003841
- mes-2 (Histone-lysine N-methyltransferase mes-2): involved in, IMP PMID:1783292
- pgl-1 (Guanyl-specific ribonuclease pgl-1): involved in, IMP PMID:9741628
- prg-1 (Piwi-like protein 1): involved in, IMP PMID:18571452
- ten-1 (EGF-like domain-containing protein;Teneurin-1;Tox-GHH domain-containing protein): involved in, IMP PMID:15936327

Genes annotated directly: involved in, IBA (7):
- glh-1 (ATP-dependent RNA helicase glh-1)
- rde-12 (DEAD-box ATP-dependent RNA helicase rde-12)
- vbh-1 (RNA helicase)
- laf-1 (ATP-dependent RNA helicase laf-1)
- glh-2 (ATP-dependent RNA helicase glh-2)
- mut-14 (RNA helicase)
- glh-3 (ATP-dependent RNA helicase glh-3)

Further genes annotated to more specific terms (247):
msp-51, emb-8, fbf-1, rpn-10, Y59H11AM.1, ZK354.9, meic-1, stim-1, snap-29, npp-1, uaf-1, msp-57, eri-3, rab-7, gsa-1, let-23, rme-2, msp-45, ego-1, spe-6, gsp-3, cpb-2, spe-39, lag-1, arf-5,
ccf-1, cbp-1, npp-10, fog-2, sec-61.G, msp-76, cyk-4, csc-1, hpl-1, F52H3.6, hrde-1, cul-2, ekl-1, puf-6, ubxn-3, gsk-3, msp-59, mpk-1, fer-1, stau-1, meg-2, msp-55, msp-113, nos-2, hpl-2,
ppfr-1, spas-1, spe-19, cyb-3, spe-27, cyp-31A3, wee-1.3, cdc-14, C39D10.7, meg-3, kgb-1, vha-11, skp-1, gcl-1, spe-4, egg-3, sqv-8, msp-64, mog-5, atz-1, uba-1, cdk-1, spe-11, msp-79, fzy-1,
msp-50, nos-1, rsp-1, sir-2.4, klc-2, dss-1, spe-8, msp-53, R02F2.4, F25B3.4, msp-3, zipt-7.1, mrg-1, atg-16.2, rnp-1, chs-1, rha-1, copb-2, Y38H8A.4, inx-21, ani-1, nst-1, ptp-2, elt-1, swm-1,
msp-49, simr-1, ddx-23, gskl-1, mbk-2, inx-8, itr-1, nhr-23, glp-1, mei-1, cpg-1, egg-5, ddx-19, smz-2, rab-11.1, alg-3, msp-19, tag-344, elli-1, phb-1, csn-5, msp-32, vps-33.2, mup-2, rsp-2,
riok-1, vha-1, try-5, bec-1, let-711, msp-33, spe-5, rack-1, msp-65, cyb-2.1, atg-18, cbd-1, ubxn-2, cye-1, pab-1, spch-1, ipp-5, msp-81, plk-1, spe-44, cpb-1, egg-2, ify-1, gld-3, cdk-9,
elpc-1, C27D6.11, mek-1, inx-22, mog-4, cyb-1, uri-1, orai-1, atx-2, eri-1, sos-1, mep-1, inx-14, pan-1, msp-10, puf-7, acy-4, oma-2, lmn-1, T16G12.7, meg-4, rtcb-1, vab-1, plp-1, spe-15,
gna-2, alg-4, unc-116, pro-1, msp-40, pen-2, ani-2, spe-10, oma-1, rrf-3, noca-1, Y59E9AR.7, msp-38, smz-1, ran-1, msp-63, sep-1, let-858, phb-2, cyp-31A2, msp-56, copz-1, lip-1, cyb-2.2, inx-9,
meg-1, Y59E9AR.1, dhc-3, puf-8, elpc-3, tag-250, drh-3, abl-1, klc-1, cfap-20, emb-27, elac-2, ubxn-1, C09H5.7, aph-1, pptr-2, asfl-1, lin-3, pph-1, ife-1, pptr-1, tra-1, msp-36, zen-4, egg-1,
spe-12, ule-1, cpg-2, map-2, cir-1, let-60, msp-77, csr-1, msp-152, gsp-4, msp-142, fog-3, ceh-18, kca-1, rbbp-5, unc-13, msp-78, spe-17, spe-29, msp-31, tut-1, egg-4
